Organism: Homo sapiens
Source: miEAA, NPInter mature

microRNAs (1):
- hsa-miR-143-3p

microRNA set: ADAMTS9-AS2
